Organism: Gallus gallus
Source: Gene Ontology annotations
Aspect: molecular function
Evidence codes: IEA electronic annotation

Genes annotated directly: enables, IEA (8):
SLC13A1, SLC13A2, SLC13A3, SLC13A4, SLC13A5, SLC5A10, SLC5A9, SLC6A20

Further genes annotated to more specific terms (54):
- SLC1A3 (solute carrier family 1 member 3)
- SLC5A8 (solute carrier family 5 member 8)
- LOC100859837 (sodium-dependent proline transporter-like)
- SLC1A7 (solute carrier family 1 member 7)
- SLC12A3 (solute carrier family 12 member 3)
- SLC12A2 (solute carrier family 12 member 2)
- LOC428094 (high affinity choline transporter 1-like)
- SLC1A2 (solute carrier family 1 member 2)
- SLC6A4 (solute carrier family 6 member 4)
- SLC4A7 (solute carrier family 4 member 7)
- SLC4A9 (solute carrier family 4 member 9)
- SLC17A8 (solute carrier family 17 member 8)
- SLC12A1 (solute carrier family 12 member 1)
- SLC6A13 (solute carrier family 6 member 13)
- MFSD2A (major facilitator superfamily domain containing 2A)
- A0A8V0Z2H4
- SLC6A14 (solute carrier family 6 member 14)
- SLC6A12 (solute carrier family 6 member 12)
- SLC10A2 (solute carrier family 10 member 2)
- SLC5A12 (solute carrier family 5 member 12)
- SLC5A5 (solute carrier family 5 member 5)
- SLC38A4 (solute carrier family 38 member 4)
- LOC428322 (excitatory amino acid transporter 5-like)
- SLC38A2 (solute carrier family 38 member 2)
- SLC28A2 (solute carrier family 28 (sodium-coupled nucleoside transporter), member 2)
- SLC5A1 (solute carrier family 5 member 1)
- SLC6A2 (solute carrier family 6 member 2)
- SLC29A1 (solute carrier family 29 member 1)
- SLC6A8 (solute carrier family 6 member 8)
- SLC4A10 (solute carrier family 4 member 10)
- SLC34A1 (solute carrier family 34 member 1)
- SLC6A6 (solute carrier family 6 member 6)
- SLC6A9 (solute carrier family 6 member 9)
- SLC6A1 (solute carrier family 6 member 1)
- SLC5A6 (solute carrier family 5 member 6)
- SLC20A2 (solute carrier family 20 member 2)
- SLC10A4 (solute carrier family 10 member 4)
- SLC4A4 (solute carrier family 4 member 4)
- SLC1A1 (solute carrier family 1 member 1)
- SLC6A15 (solute carrier family 6 member 15)
- SLC20A1 (solute carrier family 20 member 1)
- SLC5A7 (solute carrier family 5 member 7)
- SLC34A2 (solute carrier family 34 member 2)
- SLC28A3 (solute carrier family 28 member 3)
- SLC6A18 (solute carrier family 6 member 18)
- SLC5A3 (solute carrier family 5 member 3)
- SLC10A1 (solute carrier family 10 member 1)
- SLC6A11 (solute carrier family 6 member 11)
- SLC4A8 (solute carrier family 4 member 8)
- LOC112533511 (sodium-dependent serotonin transporter-like)
- SLC23A1 (solute carrier family 23 member 1)
- SLC4A5 (solute carrier family 4 member 5)
- LOC112530906 (sodium/glucose cotransporter 2-like)
- SLC18A2 (solute carrier family 18 member A2)

GO term: solute:sodium symporter activity
Enables the transfer of a solute or solutes from one side of a membrane to the other according to the reaction: solute(out) + Na+(out) = solute(in) + Na+(in).
Identifier: GO:0015370
Parent terms: is a sodium ion transmembrane transporter activity; is a solute:monoatomic cation symporter activity
Child terms with annotated genes: amino acid:sodium symporter activity (19); choline:sodium symporter activity (2); organic acid:sodium symporter activity (27); myo-inositol:sodium symporter activity (1); D-glucose:sodium symporter activity (3); nucleoside:sodium symporter activity (3); sodium:phosphate symporter activity (5); sodium:bicarbonate symporter activity (6); sodium-dependent multivitamin transmembrane transporter activity (1); potassium:sodium symporter activity (3); galactose:sodium symporter activity (1); monoatomic anion:sodium symporter activity (16); sodium:sulfate symporter activity (1); purine-specific nucleoside:sodium symporter activity (1); lysophospholipid:sodium symporter activity (1); mannose:sodium symporter activity (1); fructose:sodium symporter activity (1)
